Organism: Homo sapiens
Source: DSigDB
Evidence: Therapeutic Target Database

Inhibitor (6):
GABRB2, GABRG2, GABRA1, GABRA3, GABRA2, GABRA5

Compound: (4R)-4-ammoniopentanoate
